# GAIT complex

Organism: Homo sapiens
Source: Gene Ontology annotations
Aspect: cellular component
Evidence codes: IDA direct assay; IEA electronic annotation; IPI physical interaction

A protein complex which mediates interferon-gamma-induced transcript-selective translation inhibition in inflammation processes. The complex binds to stem loop-containing GAIT elements in the 3'-UTR of diverse inflammatory mRNAs and suppresses their translation by blocking the recruitment of the 43S ribosomal complex to m7G cap-bound eIF4G. In humans it includes RPL13A, EPRS, SYNCRIP and GAPDH; mouse complexes lack SYNCRIP.

Genes annotated directly (4):
- EPRS1 (glutamyl-prolyl-tRNA synthetase 1): part of, IDA PMID:15479637; IPI PMID:15479637; IDA PMID:23071094; IEA
- GAPDH (glyceraldehyde-3-phosphate dehydrogenase): part of, IDA PMID:15479637; IPI PMID:15479637; IDA PMID:23071094
- RPL13A (ribosomal protein L13a): part of, IDA PMID:15479637; IPI PMID:15479637; IDA PMID:23071094; IEA
- SYNCRIP (synaptotagmin binding cytoplasmic RNA interacting protein): part of, IDA PMID:15479637; IPI PMID:15479637; IDA PMID:23071094

Identifier: GO:0097452
Synonyms: gamma interferon-activated inhibitor of translation complex; IFN-gamma-activated inhibitor of translation complex
Parent terms: is a protein-containing complex
